# DG(20:0/0:0/22:1n9)

Organism: Homo sapiens
Source: Harmonizome dataset HMDB Metabolites of Enzymes
Set type: metabolite
Association: protein-metabolite associations by manual literature curation
Measurement: association by literature curation

Genes (108):
AGK, AKAP13, ARAF, ARHGAP29, ARHGAP45, ARHGEF2, ARHGEF28, AWAT1, AWAT2, BRAF, CDC42BPA, CDC42BPB, CDC42BPG, CDIPT, CDS1, CDS2, CEL, CHPT1, CIT, DAGLA, DAGLB, DEF8, DGAT1, DGAT2, DGAT2L6,
DGKA, DGKB, DGKD, DGKE, DGKG, DGKH, DGKI, DGKK, DGKQ, GAL3ST1, GMIP, KSR1, KSR2, LIPC, LIPE, LIPF, LIPG, LPL, MOGAT1, MOGAT2, MOGAT3, MYO9B, PCYT1A, PGS1, PITPNM1,
PLCB1, PLCB2, PLCB3, PLCB4, PLCD1, PLCD3, PLCD4, PLCE1, PLCG1, PLCG2, PLCH1, PLCH2, PLCZ1, PLEKHM1, PLEKHM3, PLPP1, PLPP2, PLPP3, PNLIP, PNLIPRP1, PNLIPRP2, PNLIPRP3, PNPLA2, PNPLA3, PNPLA4,
PRKCA, PRKCB, PRKCD, PRKCE, PRKCG, PRKCH, PRKCI, PRKCQ, PRKCZ, PRKD1, PRKD2, PRKD3, RAF1, RAPGEF2, RASGRP1, RASGRP2, RASGRP4, RASSF1, ROCK1, ROCK2, SGMS1, SGMS2, SLC27A1, STAC3, TNS2,
TRPC3, TRPC6, TRPC7, UNC13A, UNC13B, UNC13C, VAV2, VAV3

Link: http://www.hmdb.ca/metabolites/HMDB56071
